ZC3H11A (part 4 of 4)
Homo sapiens, Harmonizome dataset ENCODE Transcription Factor Targets

zinc finger CCCH-type containing 11A.  (NCBI Entrez Gene Database, 9877)

Link: http://www.ncbi.nlm.nih.gov/gene/9877
Set type: transcription factor
Association: target gene-transcription factor associations by binding of transcription factor near transcription start site of gene
Measurement: transcription factor DNA-binding by ChIP-seq

Genes, continued:
SLC16A1, SLC16A11, SLC16A13, SLC16A5, SLC17A1, SLC17A5, SLC17A7, SLC18B1, SLC19A2, SLC1A4, SLC1A5, SLC20A1, SLC20A2, SLC22A11, SLC22A23, SLC22A4, SLC22A5, SLC22A7, SLC25A1, SLC25A11, SLC25A12, SLC25A13, SLC25A14, SLC25A16, SLC25A19,
SLC25A20, SLC25A21, SLC25A22, SLC25A23, SLC25A24, SLC25A25, SLC25A27, SLC25A28, SLC25A3, SLC25A32, SLC25A33, SLC25A35, SLC25A36, SLC25A37, SLC25A38, SLC25A4, SLC25A40, SLC25A42, SLC25A44, SLC25A45, SLC25A46, SLC25A5, SLC25A5-AS1, SLC25A51, SLC25A53,
SLC25A6, SLC26A1, SLC26A11, SLC26A2, SLC26A5, SLC26A6, SLC26A8, SLC27A1, SLC27A4, SLC29A1, SLC29A2, SLC29A3, SLC2A1, SLC2A12, SLC2A13, SLC2A4, SLC2A4RG, SLC30A1, SLC30A2, SLC30A5, SLC30A6, SLC30A7, SLC30A9, SLC31A1, SLC33A1,
SLC33A2, SLC35A1, SLC35A2, SLC35A3, SLC35A4, SLC35A5, SLC35B1, SLC35B2, SLC35B4, SLC35C1, SLC35D1, SLC35D4, SLC35E1, SLC35E3, SLC35E4, SLC35F1, SLC35F2, SLC35F5, SLC35G2, SLC35G6, SLC35H1, SLC36A1, SLC36A4, SLC37A3, SLC37A4,
SLC38A1, SLC38A10, SLC38A12, SLC38A2, SLC38A7, SLC38A8, SLC38A9, SLC39A1, SLC39A10, SLC39A11, SLC39A13, SLC39A14, SLC39A3, SLC39A6, SLC39A8, SLC40A1, SLC41A1, SLC43A1, SLC43A2, SLC43A3, SLC44A1, SLC44A2, SLC44A4, SLC45A2, SLC45A3,
SLC45A4, SLC46A3, SLC48A1, SLC49A3, SLC49A4, SLC4A1, SLC4A1AP, SLC4A2, SLC4A9, SLC50A1, SLC52A3, SLC5A11, SLC5A3, SLC5A6, SLC5A8, SLC60A2, SLC61A1, SLC66A1, SLC66A3, SLC67A1, SLC67A1-AS, SLC68A1, SLC6A4, SLC6A6, SLC6A8,
SLC6A9, SLC71A1, SLC75A1, SLC7A1, SLC7A11, SLC7A5P1, SLC7A5P2, SLC7A6, SLC7A6OS, SLC7A7, SLC8A2, SLC8B1, SLC9A1, SLC9A3-OT1, SLC9A4, SLC9A5, SLC9A8, SLC9B1, SLC9D1, SLCO2B1, SLCO3A1, SLCO4A1, SLCO5A1, SLEAR, SLF1,
SLF2, SLFN12, SLFN13, SLIRP-OT1, SLIT3, SLITRK5, SLITRK6, SLK, SLMAP, SLMO2-ATP5E, SLTM, SLU7, SLX4IP, SLX9, SMAD2, SMAD3, SMAD4, SMAD5, SMAD5-AS1, SMAD7, SMAGP, SMAP1, SMAP2, SMARCA1, SMARCA2,
SMARCA4, SMARCA5, SMARCAD1, SMARCAL1, SMARCB1, SMARCC1, SMARCC2, SMARCD1, SMARCD2, SMARCE1, SMC1A, SMC2, SMC3, SMC4, SMC5, SMCHD1, SMCO4, SMCR8, SMDT1, SMG1, SMG7, SMG7-AS1, SMG8, SMG9, SMIM10,
SMIM11, SMIM12, SMIM13, SMIM14, SMIM15, SMIM19, SMIM20, SMIM26, SMIM29, SMIM3, SMIM5, SMIM7, SMIM8, SMPD1, SMPD2, SMPD3, SMPD4, SMS, SMTNL2, SMU1, SMUG1, SMURF1, SMURF2, SMYD2, SMYD3,
SMYD5, SNAI1, SNAI2, SNAI3, SNAP23, SNAP25, SNAP29, SNAP47, SNAPC2, SNAPC3, SNAPC4, SNAPC5, SNAPIN, SNAR-E, SNAR-G2, SNCG, SND1, SND1-IT1, SNF8, SNHG10, SNHG11, SNHG12, SNHG15, SNHG20, SNHG29,
SNHG32, SNHG4, SNHG5, SNHG6, SNHG7, SNHG9, SNIP1, SNORA10, SNORA13, SNORA14A, SNORA14B, SNORA16A, SNORA17A, SNORA17B, SNORA21, SNORA26, SNORA38, SNORA3A, SNORA3B, SNORA44, SNORA48, SNORA50C, SNORA56, SNORA57, SNORA6,
SNORA64, SNORA67, SNORA70, SNORA71D, SNORA71E, SNORA78, SNORA80B, SNORA84, SNORA9, SNORC, SNORD101, SNORD104, SNORD105, SNORD110, SNORD111B, SNORD124, SNORD12C, SNORD15A, SNORD16, SNORD18A, SNORD1C, SNORD2, SNORD22, SNORD24, SNORD30,
SNORD31, SNORD35B, SNORD36A, SNORD36B, SNORD36C, SNORD42A, SNORD43, SNORD45A, SNORD45C, SNORD46, SNORD48, SNORD49A, SNORD49B, SNORD4B, SNORD50A, SNORD50B, SNORD54, SNORD55, SNORD58C, SNORD59A, SNORD60, SNORD61, SNORD68, SNORD74, SNORD75,
SNORD91A, SNORD93, SNPH, SNRK, SNRNP200, SNRNP25, SNRNP27, SNRNP35, SNRNP40, SNRNP48, SNRNP70, SNRPA, SNRPA1, SNRPB, SNRPC, SNRPD1, SNRPD2, SNRPD3, SNRPE, SNRPF, SNRPG, SNTA1, SNTB2, SNU13, SNUPN,
SNW1, SNX1, SNX11, SNX13, SNX14, SNX15, SNX16, SNX17, SNX18, SNX19, SNX2, SNX22, SNX24, SNX27, SNX29, SNX3, SNX30, SNX33, SNX4, SNX5, SNX9, SOAT1, SOCS1, SOCS2, SOCS3,
SOCS4, SOCS5, SOCS7, SOD1, SOD2, SON, SORCS2, SORD, SORT1, SOS1, SOS2, SOST, SOX12, SOX18, SOX6, SP1, SP100, SP110, SP2, SP3, SP4, SP5, SP8, SPA17, SPACA9,
SPAG17, SPAG4, SPAG5, SPAG5-AS1, SPAG7, SPAG8, SPAG9, SPAST, SPATA20, SPATA24, SPATA2L, SPATA3, SPATA31G1, SPATA33, SPATA4, SPATC1L, SPATS2, SPATS2L, SPC24, SPC25, SPCS1, SPCS2, SPCS3, SPDL1, SPDYC,
SPECC1, SPECC1L, SPEF2, SPEG, SPEN, SPEN-AS1, SPG11, SPG21, SPG7, SPHK1, SPHK2, SPI1, SPICE1, SPIDR, SPIN1, SPINDOC, SPIRE1, SPMIP3, SPMIP4, SPN, SPNS1, SPOCD1, SPOCK1, SPOP, SPOPL,
SPPL2A, SPPL2B, SPPL3, SPR, SPRED1, SPRED2, SPRED3, SPRING1, SPRR3, SPRY1, SPRY3, SPRY4, SPRYD4, SPRYD7, SPSB1, SPSB2, SPSB3, SPTB, SPTBN4, SPTLC1, SPTLC2, SPTSSA, SPTSSB, SPTY2D1, SQSTM1,
SRA1, SRBD1, SRCAP, SRCIN1, SRD5A1, SRD5A3, SREBF1, SREBF2, SREK1, SREK1IP1, SRF, SRFBP1, SRGAP1, SRGN, SRM, SRP14, SRP19, SRP54, SRP68, SRP72, SRP9, SRPK1, SRPK2, SRPRA, SRRD,
SRRM1, SRRM2, SRRM3, SRRM4, SRRT, SRSF1, SRSF10, SRSF11, SRSF2, SRSF3, SRSF4, SRSF5, SRSF6, SRSF7, SRSF8, SRSF9, SRXN1, SS18, SS18L1, SSB, SSBP1, SSBP2, SSBP3, SSBP4, SSC4D,
SSC5D, SSH1, SSH2, SSNA1, SSR1, SSR2, SSR4, SSR4P1, SSRP1, SSU72, SSX1, SSX2IP, ST13, ST20, ST20-AS1, ST20-MTHFS, ST3GAL1, ST3GAL2, ST3GAL3, ST3GAL4, ST3GAL5, ST6GAL1, ST6GALNAC1, ST7, ST7-AS1,
ST7-OT4, ST7L, ST8SIA6, STAG1, STAG2, STAG3L4, STAM, STAM2, STAMBP, STAP2, STAR, STARD10, STARD3, STARD3NL, STARD4, STARD5, STARD7, STARD9, STAT1, STAT2, STAT3, STAT5A, STAT5B, STAT6, STAU1,
STC2, STEAP1, STEAP3, STIL, STIM1, STIM2, STING1, STIP1, STK10, STK11, STK11IP, STK16, STK17A, STK24, STK25, STK26, STK3, STK32B, STK35, STK36, STK38, STK38L, STK4, STK40, STKLD1,
STMN1, STMN3, STMP1, STN1, STOM, STOML1, STOML2, STOX1, STPG1, STRA13, STRA8, STRADA, STRADB, STRAP, STRBP, STRIP1, STRIP2, STRN, STRN3, STT3A, STT3B, STUB1, STUM, STX10, STX16,
STX16-NPEPL1, STX17, STX18, STX2, STX3, STX4, STX5, STX6, STX7, STXBP2, STXBP3, STXBP4, STXBP5, STXBP5L, STYX, STYXL1, SUB1, SUCLG1, SUCO, SUDS3, SUFU, SUGCT, SUGP1, SUGP2, SUGT1,
SUGT1P1, SULT1A2, SULT2B1, SUMF2, SUMO2, SUMO3, SUN2, SUN5, SUOX, SUPT16H, SUPT3H, SUPT4H1, SUPT5H, SUPT6H, SUPT7L, SUPV3L1, SURF4, SURF6, SUSD1, SUSD3, SUV39H2, SUZ12, SV2A, SVBP, SWI5,
SWSAP1, SWT1, SYAP1, SYCE2, SYCN, SYCP2, SYCP2L, SYDE2, SYF2, SYMPK, SYN1, SYN3, SYNCRIP, SYNGAP1, SYNGR1, SYNGR2, SYNGR3, SYNGR4, SYNJ2, SYNJ2BP, SYNJ2BP-COX16, SYNPO2, SYNRG, SYP, SYPL1,
SYS1, SYS1-DBNDD2, SYT11, SYT12, SYT14, SYT3, SYT5, SYT7, SYT8, SYTL1, SYVN1, SZRD1, SZT2, TAAR9, TAB1, TAB2, TAB3, TACC3, TACO1, TADA1, TADA2A, TADA2B, TADA3, TAF1, TAF10,
TAF11, TAF12, TAF13, TAF15, TAF1A, TAF1B, TAF1C, TAF1D, TAF2, TAF3, TAF4, TAF4B, TAF5L, TAF6, TAF6L, TAF7, TAF8, TAF9, TAFA2, TAFA3, TAGLN, TAGLN2, TAL1, TALDO1, TAMM41,
TANGO2, TANGO6, TAOK1, TAOK2, TAOK3, TAPT1, TARBP1, TARBP2, TARDBP, TARS1, TARS2, TAS1R1, TASOR, TASOR2, TATDN1, TATDN2, TATDN3, TAX1BP1, TAX1BP3, TBATA, TBC1D10B, TBC1D10C, TBC1D13, TBC1D14, TBC1D15,
TBC1D17, TBC1D19, TBC1D2, TBC1D21, TBC1D22A, TBC1D22B, TBC1D24, TBC1D25, TBC1D31, TBC1D32, TBC1D4, TBC1D5, TBC1D7, TBC1D9B, TBCA, TBCB, TBCC, TBCCD1, TBCD, TBCE, TBCK, TBK1, TBL1X, TBL1XR1, TBL2,
TBL3, TBP, TBPL1, TBX1, TBX15, TBX18, TBX19, TBX6, TBXAS1, TCAF1, TCAIM, TCEA1, TCEA2, TCEAL8, TCEANC, TCEANC2, TCERG1, TCERG1L, TCF12, TCF15, TCF25, TCF3, TCF7L1, TCFL5, TCHP,
TCIRG1, TCOF1, TCP1, TCP10L, TCP11, TCP11L1, TCP11L2, TCTN1, TCTN2, TCTN3, TDG, TDP1, TDP2, TDRD12, TDRD3, TDRD7, TDRKH, TEAD1, TEAD2, TEAD3, TEAD4, TEC, TECPR2, TECR, TEDC1,
TEDC2, TEFM, TEKT4, TEKT5, TELO2, TEN1, TEN1-CDK3, TENT2, TENT4A, TENT4B, TENT5A, TENT5C, TEP1, TEPSIN, TERC, TERF1, TERF2, TERF2IP, TES, TESC, TESK1, TESK2, TESMIN, TET1, TET2,
TEX14, TEX2, TEX22, TEX261, TEX264, TEX38, TFAM, TFAP2C, TFAP4, TFB1M, TFB2M, TFCP2, TFDP1, TFE3, TFEB, TFPT, TFR2, TFRC, TGDS, TGFB1, TGFB1I1, TGFB3, TGFBR1, TGFBRAP1, TGIF2,
TGIF2-RAB5IF, TGOLN2, TGS1, THADA, THAP1, THAP11, THAP12, THAP2, THAP3, THAP4, THAP5, THAP6, THAP7, THAP7-AS1, THAP8, THAP9, THBD, THBS1, THBS3, THCYTX, THEM4, THEM6, THG1L, THNSL1, THOC1,
THOC2, THOC5, THOC6, THOP1, THRA, THRAP3, THRB, THSD1P1, THUMPD1, THUMPD2, THUMPD3, THYN1, TIA1, TIAL1, TICAM2, TICRR, TIFA, TIGAR, TIGD1, TIGD2, TIGD3, TIGD4, TIGD5, TIGD6, TIGD7,
TIMCC, TIMELESS, TIMM10, TIMM10B, TIMM13, TIMM17A, TIMM17B, TIMM21, TIMM22, TIMM29, TIMM44, TIMM50, TIMM8A, TIMM8B, TIMM9, TIMMDC1, TIMP1, TIMP2, TINF2, TIPARP, TIPARP-AS1, TIPE1, TIPE2, TIPRL, TIRAP,
TJAP1, TJP1, TJP3, TK1, TK2, TKFC, TKT, TLCD1, TLCD2, TLCD3B, TLCD4-RWDD3, TLE2, TLE3, TLE5, TLE6, TLN1, TLNRD1, TLR1, TLR2, TLR5, TLR6, TM2D1, TM2D2, TM4SF19, TM4SF19-DYNLT2B,
TM4SF5, TM6SF1, TM7SF2, TM7SF3, TM9SF1, TM9SF2, TM9SF4, TMA16, TMBIM4, TMBIM6, TMC5, TMC7, TMC8, TMCC2, TMCO1, TMCO6, TMED1, TMED2, TMED4, TMED5, TMED7, TMED7-TICAM2, TMED8, TMED9, TMEM100,
TMEM101, TMEM102, TMEM106B, TMEM106C, TMEM107, TMEM109, TMEM11, TMEM114, TMEM115, TMEM116, TMEM117, TMEM120A, TMEM120B, TMEM121, TMEM123, TMEM126A, TMEM127, TMEM128, TMEM129, TMEM131, TMEM131L, TMEM134, TMEM135, TMEM138, TMEM139,
TMEM140, TMEM141, TMEM143, TMEM144, TMEM145, TMEM147, TMEM14A, TMEM14C, TMEM150A, TMEM158, TMEM160, TMEM161A, TMEM161B, TMEM164, TMEM165, TMEM167A, TMEM167B, TMEM168, TMEM17, TMEM170A, TMEM175, TMEM176A, TMEM176B, TMEM179B, TMEM183A,
TMEM183BP, TMEM184A, TMEM185A, TMEM185B, TMEM186, TMEM187, TMEM191A, TMEM191C, TMEM192, TMEM198, TMEM198B, TMEM200A, TMEM200B, TMEM201, TMEM203, TMEM205, TMEM208, TMEM217, TMEM219, TMEM220, TMEM221, TMEM222, TMEM223, TMEM229B, TMEM230,
TMEM231, TMEM232, TMEM234, TMEM237, TMEM238, TMEM242, TMEM243, TMEM245, TMEM247, TMEM248, TMEM25, TMEM250, TMEM256, TMEM256-PLSCR3, TMEM258, TMEM259, TMEM263, TMEM267, TMEM268, TMEM270, TMEM278, TMEM33, TMEM35B, TMEM37, TMEM38A,
TMEM39A, TMEM39B, TMEM41A, TMEM41B, TMEM42, TMEM43, TMEM44, TMEM50A, TMEM50B, TMEM52, TMEM53, TMEM59, TMEM60, TMEM62, TMEM63A, TMEM63B, TMEM64, TMEM65, TMEM67, TMEM68, TMEM69, TMEM70, TMEM72-AS1, TMEM80, TMEM82,
TMEM87A, TMEM87B, TMEM8B, TMEM9, TMEM91, TMEM92, TMEM94, TMEM95, TMEM97, TMEM98, TMEM9B, TMLHE, TMOD3, TMPO, TMPPE, TMPRSS9, TMSB10, TMSB4X, TMT1A, TMTC2, TMTC3, TMTC4, TMUB1, TMUB2, TMX1,
TMX2, TMX2-CTNND1, TMX3, TMX4, TNFAIP1, TNFAIP3, TNFAIP8, TNFRSF10A, TNFRSF10A-DT, TNFRSF10B, TNFRSF10D, TNFRSF11A, TNFRSF11B, TNFRSF12A, TNFRSF13C, TNFRSF14, TNFRSF17, TNFRSF1A, TNFRSF21, TNFSF9, TNIK, TNIP2, TNKS, TNNC1, TNNI2,
TNNI3, TNNT3, TNPO1, TNPO2, TNPO3, TNRC18, TNRC6A, TNS1, TNS2, TOB1, TOB2, TOB2P1, TOE1, TOLLIP, TOM1, TOM1L1, TOM1L2, TOMM20, TOMM22, TOMM34, TOMM40, TOMM40L, TOMM5, TOMM6, TONSL,
TOP1, TOP1MT, TOP2A, TOP2B, TOP3A, TOP3B, TOP6BL, TOPORS, TOR1A, TOR1AIP1, TOR1AIP2, TOR1B, TOR2A, TOR4A, TOX4, TP53, TP53BP1, TP53BP2, TP53I11, TP53I3, TP53INP1, TP53INP2, TP53RK, TPBGL, TPCN1,
TPCN2, TPD52L1, TPD52L2, TPGS1, TPGS2, TPH2, TPI1P2, TPK1, TPM1, TPM4, TPMT, TPP1, TPPP3, TPR, TPRA1, TPRG1L, TPRKB, TPRN, TPST1, TPST2, TPT1, TPTEP1, TPX2, TRA2A, TRA2B,
TRADD, TRAF2, TRAF3IP2, TRAF3IP2-AS1, TRAF4, TRAF5, TRAF6, TRAF7, TRAK2, TRAM1, TRAM2, TRAP1, TRAPPC1, TRAPPC10, TRAPPC12, TRAPPC13, TRAPPC14, TRAPPC2L, TRAPPC3, TRAPPC3L, TRAPPC4, TRAPPC5, TRAPPC6B, TRAPPC8, TRAPPC9,
TRDMT1, TREM1, TREML2, TREX1, TRIAP1, TRIB1, TRIB2, TRIB3, TRIM11, TRIM13, TRIM14, TRIM15, TRIM21, TRIM23, TRIM24, TRIM25, TRIM33, TRIM35, TRIM37, TRIM4, TRIM44, TRIM45, TRIM46, TRIM47, TRIM5,
TRIM50, TRIM56, TRIM58, TRIM59, TRIM6, TRIM6-TRIM34, TRIM63, TRIM65, TRIM68, TRIM69, TRIM8, TRIO, TRIP10, TRIP11, TRIP12, TRIP13, TRIP4, TRIP6, TRIQK, TRIR, TRIT1, TRMT1, TRMT10A, TRMT10C, TRMT11,
TRMT112, TRMT13, TRMT1L, TRMT2A, TRMT2B, TRMT44, TRMT61A, TRMT61B, TRMU, TRNAU1AP, TRNT1, TROAP, TRPC3, TRPC4AP, TRPM5, TRPM7, TRPS1, TRPT1, TRPV2, TRRAP, TRUB1, TRUB2, TSACC, TSC1, TSC2,
TSC22D1, TSC22D2, TSC22D3, TSC22D4, TSEN15, TSEN2, TSEN34, TSEN54, TSFM, TSG101, TSGA10, TSHR, TSKS, TSKU, TSLIG1, TSLIG2, TSLIG3A, TSLIG3B, TSLIG3C, TSLP, TSN, TSNARE1, TSNAX, TSNAX-DISC1, TSNAXIP1,
TSPAN1, TSPAN12, TSPAN14, TSPAN17, TSPAN18, TSPAN3, TSPAN31, TSPAN32, TSPAN4, TSPEAR-AS2, TSPOAP1, TSPYL1, TSR1, TSR3, TSSK3, TSSK6, TSTD2, TTBK2, TTC1, TTC12, TTC13, TTC14, TTC17, TTC19, TTC21A,
TTC21B, TTC22, TTC23L, TTC27, TTC28-AS1, TTC3, TTC31, TTC32, TTC33, TTC38, TTC4, TTC41P, TTC5, TTC7A, TTC8, TTC9B, TTC9C, TTF2, TTI1, TTI2, TTK, TTLL1, TTLL11, TTLL12, TTLL13,
TTLL4, TTLL5, TTPAL, TTYH2, TTYH3, TUBA1A, TUBA1B, TUBA1C, TUBA4A, TUBA4B, TUBAL3, TUBB1, TUBB2A, TUBB2B, TUBB3, TUBB4B, TUBB6, TUBD1, TUBE1, TUBG1, TUBGCP3, TUBGCP4, TUBGCP6, TUFM, TUFT1,
TUG1, TULP2, TULP3, TUSC3, TUT1, TUT4, TUT7, TVP23B, TWF1, TWF2, TWNK, TWSG1, TXLNA, TXLNB, TXLNG, TXN, TXN2, TXNDC11, TXNDC12, TXNDC15, TXNDC2, TXNDC5, TXNDC9, TXNIP, TXNL4A,
TXNL4B, TXNRD1, TXNRD2, TYK2, TYRO3, TYROBP, TYSND1, TYW1, TYW1B, TYW2, TYW3, TYW5, U2AF1, U2AF1L4, U2AF2, U2SURP, UAP1, UBA2, UBA52, UBA6, UBAC1, UBALD1, UBALD2, UBAP1, UBAP2,
UBAP2L, UBB, UBC, UBE2A, UBE2B, UBE2D1, UBE2D2, UBE2D3, UBE2D4, UBE2E1, UBE2E3, UBE2F, UBE2F-SCLY, UBE2G1, UBE2G2, UBE2H, UBE2I, UBE2J1, UBE2J2, UBE2K, UBE2L3, UBE2L6, UBE2M, UBE2N, UBE2Q1,
UBE2Q2, UBE2Q2P1, UBE2R2, UBE2S, UBE2T, UBE2V1, UBE2V2, UBE2W, UBE2Z, UBE3A, UBE3B, UBE3C, UBE3D, UBE4A, UBE4B, UBFD1, UBIAD1, UBL3, UBL4A, UBL5, UBL7, UBLCP1, UBN1, UBN2, UBOX5,
UBP1, UBQLN1, UBQLN4, UBR1, UBR2, UBR3, UBR4, UBR5, UBR7, UBTD1, UBTF, UBXN1, UBXN10, UBXN11, UBXN2A, UBXN2B, UBXN4, UBXN6, UBXN7, UBXN8, UCA1, UCHL3, UCHL5, UCK2, UCKL1,
UCP2, UCP3, UEVLD, UFD1, UFL1, UFSP1, UFSP2, UGCG, UGDH, UGGT1, UGGT2, UGP2, UGT1A5, UHMK1, UIMC1, ULBP1, ULBP2, ULK1, ULK3, ULK4, UMODL1-AS1, UMPS, UNC13A, UNC13D, UNC45A,
UNC50, UNC5B, UNC79, UNC93B1, UNK, UNKL, UPF1, UPF2, UPF3B, UPK1A, UPK2, UPP1, UPRT, UQCC1, UQCC2, UQCC3, UQCC5, UQCC6, UQCR11, UQCRB, UQCRC1, UQCRC2, UQCRFS1, UQCRH, UQCRQ,
URAD, URB1, URB1-DT, URB2, URGCP, URM1, UROD, USB1, USE1, USF1, USF2, USH1G, USO1, USP1, USP10, USP11, USP14, USP15, USP16, USP2, USP20, USP21, USP22, USP24, USP25,
USP27X, USP3, USP30, USP31, USP32, USP33, USP34, USP35, USP36, USP37, USP38, USP4, USP40, USP42, USP45, USP46, USP47, USP48, USP49, USP5, USP50, USP53, USP6NL, USP7, USP8,
USP9X, USPL1, UTP11, UTP15, UTP18, UTP23, UTP25, UTP3, UTP4, UTP6, UTS2B, UVRAG, UVSSA, UXT, VAC14, VAMP2, VAMP3, VAMP4, VAMP8, VANGL1, VANGL2, VAPA, VAPB, VASN, VASP,
VAT1, VAV2, VBP1, VCF1, VCF2, VCL, VCP, VCPKMT, VDAC1, VDAC2, VDAC3, VEGFA, VEGFB, VEZF1, VEZT, VGF, VGLL3, VGLL4, VHL, VILL, VIM, VIPAS39, VIRMA, VKORC1, VMA12,
VMA21, VMA22, VMAC, VMO1, VMP1, VOPP1, VPS11, VPS13B, VPS13C, VPS13D, VPS16, VPS18, VPS25, VPS26A, VPS26B, VPS26C, VPS28, VPS29, VPS33B, VPS35, VPS35L, VPS36, VPS37A, VPS37B, VPS37C,
VPS37D, VPS39, VPS45, VPS4A, VPS4B, VPS50, VPS51, VPS53, VPS72, VPS8, VPS9D1, VRK1, VRK2, VRK3, VSIG10L, VSIR, VTA1, VTI1A, VTI1B, VTN, VTRNA1-1, VTRNA1-2, VTRNA1-3, VTRNA2-1, VWA1,
VWA5A, VWA8, VWCE, VWDE, WAC, WAPL, WARS1, WARS2, WASF1, WASF2, WASH2P, WASHC2C, WASHC3, WASHC4, WASHC5, WASL, WBP11, WBP2, WBP4, WDFY1, WDFY2, WDFY3, WDFY3-AS2, WDHD1, WDPCP,
WDR1, WDR11, WDR13, WDR18, WDR19, WDR20, WDR24, WDR25, WDR26, WDR27, WDR31, WDR33, WDR35, WDR36, WDR37, WDR38, WDR4, WDR41, WDR43, WDR44, WDR45, WDR45B, WDR47, WDR5, WDR53,
WDR54, WDR55, WDR6, WDR62, WDR7, WDR70, WDR73, WDR74, WDR75, WDR81, WDR82, WDR83, WDR83OS, WDR86, WDR87, WDR89, WDR91, WDSUB1, WDTC1, WEE1, WFDC12, WFDC2, WFDC3, WFIKKN1, WHAMM,
WHRN, WIF1, WIPF2, WIPI1, WIPI2, WIZ, WNK1, WNK4, WNT1, WNT11, WNT2B, WNT3, WNT5B, WNT7A, WNT7B, WNT9A, WRAP53, WRAP73, WRN, WRNIP1, WSB1, WSB2, WSCD2, WT1, WT1-AS,
WTAP, WWC2, WWC2-AS2, WWOX, WWP1, WWP2, XAB2, XIAP, XIST, XKR7, XKR9, XPA, XPC, XPNPEP3, XPO1, XPO4, XPO5, XPO6, XPO7, XPOT, XPR1, XRCC1, XRCC2, XRCC4, XRN1,
XRRA1, XTBD1, XXYLT1, XYLB, YAE1, YAF2, YARS1, YARS2, YBEY, YBX1, YBX2, YBX3, YDJC, YEATS4, YES1, YIF1A, YIF1B, YIPF1, YIPF2, YIPF3, YIPF4, YIPF6, YJU2, YJU2B, YLPM1,
YME1L1, YOD1, YPEL1, YPEL2, YPEL3, YPEL5, YRDC, YTHDC1, YTHDC2, YTHDF1, YTHDF2, YTHDF3, YWHAB, YWHAE, YWHAG, YWHAH, YWHAH-AS1, YWHAQ, YWHAZ, YY1, YY1AP1, ZAR1L, ZBED1, ZBED11, ZBED4,
ZBED5, ZBED6, ZBED8, ZBED8L, ZBTB1, ZBTB11, ZBTB14, ZBTB17, ZBTB2, ZBTB20, ZBTB21, ZBTB24, ZBTB25, ZBTB26, ZBTB3, ZBTB33, ZBTB34, ZBTB35, ZBTB37, ZBTB39, ZBTB4, ZBTB40, ZBTB41, ZBTB42, ZBTB43,
ZBTB44, ZBTB45, ZBTB46, ZBTB47, ZBTB48, ZBTB49, ZBTB5, ZBTB6, ZBTB7B, ZC2HC1C, ZC3H10, ZC3H11A, ZC3H12A, ZC3H12C, ZC3H15, ZC3H18, ZC3H3, ZC3H4, ZC3H6, ZC3H7A, ZC3H7B, ZC3HAV1, ZC3HC1, ZCCHC10, ZCCHC14,
ZCCHC17, ZCCHC2, ZCCHC24, ZCCHC3, ZCCHC4, ZCCHC7, ZCCHC8, ZCCHC9, ZCRB1, ZCWPW1, ZDHHC12, ZDHHC13, ZDHHC14, ZDHHC16, ZDHHC17, ZDHHC2, ZDHHC24, ZDHHC3, ZDHHC4, ZDHHC5, ZDHHC6, ZDHHC7, ZDHHC9, ZEB1, ZEB1-AS1,
ZEB2-AS1, ZER1, ZFAND1, ZFAND2A, ZFAND2B, ZFAND3, ZFAND5, ZFAND6, ZFAS1, ZFAT, ZFC3H1, ZFHX2, ZFP1, ZFP14, ZFP30, ZFP36, ZFP36L1, ZFP36L2, ZFP37, ZFP64, ZFP69, ZFP91, ZFP91-CNTF, ZFPL1, ZFPM1,
ZFPM2, ZFR, ZFTA, ZFTRAF1, ZFX, ZFYVE16, ZFYVE19, ZFYVE27, ZFYVE28, ZFYVE9, ZGPAT, ZGRF1, ZHX1, ZHX1-C8orf76, ZKSCAN1, ZKSCAN2, ZKSCAN4, ZKSCAN5, ZKSCAN8, ZMAT1, ZMAT2, ZMAT3, ZMIZ1, ZMIZ2, ZMPSTE24,
ZMYM1, ZMYM3, ZMYM4, ZMYM5, ZMYM6, ZMYND11, ZMYND12, ZMYND8, ZNF100, ZNF101, ZNF12, ZNF133, ZNF134, ZNF136, ZNF138, ZNF142, ZNF143, ZNF146, ZNF148, ZNF160, ZNF165, ZNF169, ZNF17, ZNF174, ZNF175,
ZNF18, ZNF180, ZNF181, ZNF184, ZNF185, ZNF195, ZNF197, ZNF2, ZNF200, ZNF202, ZNF204P, ZNF205, ZNF207, ZNF211, ZNF212, ZNF213, ZNF215, ZNF219, ZNF22, ZNF22-AS1, ZNF221, ZNF222, ZNF223, ZNF224, ZNF225,
ZNF226, ZNF227, ZNF23, ZNF230, ZNF239, ZNF24, ZNF248, ZNF25, ZNF251, ZNF253, ZNF254, ZNF263, ZNF266, ZNF267, ZNF271P, ZNF273, ZNF274, ZNF276, ZNF277, ZNF280A, ZNF280B, ZNF280C, ZNF280D, ZNF281, ZNF282,
ZNF283, ZNF284, ZNF296, ZNF3, ZNF300, ZNF317, ZNF318, ZNF319, ZNF32, ZNF322, ZNF324, ZNF324B, ZNF326, ZNF333, ZNF335, ZNF337, ZNF33A, ZNF33B, ZNF341, ZNF35, ZNF350, ZNF354A, ZNF354B, ZNF366, ZNF367,
ZNF37A, ZNF37BP, ZNF384, ZNF385A, ZNF391, ZNF394, ZNF395, ZNF396, ZNF397, ZNF398, ZNF408, ZNF41, ZNF410, ZNF414, ZNF417, ZNF419, ZNF420, ZNF425, ZNF426, ZNF428, ZNF429, ZNF430, ZNF431, ZNF432, ZNF436,
ZNF436-AS1, ZNF438, ZNF44, ZNF441, ZNF442, ZNF443, ZNF444, ZNF446, ZNF449, ZNF45, ZNF451, ZNF460, ZNF461, ZNF467, ZNF468, ZNF473, ZNF473CR, ZNF48, ZNF484, ZNF485, ZNF487, ZNF488, ZNF490, ZNF496, ZNF497,
ZNF500, ZNF501, ZNF503, ZNF503-AS1, ZNF503-AS2, ZNF507, ZNF512, ZNF513, ZNF518A, ZNF521, ZNF524, ZNF526, ZNF530, ZNF542P, ZNF543, ZNF544, ZNF546, ZNF548, ZNF551, ZNF554, ZNF555, ZNF557, ZNF559, ZNF559-ZNF177, ZNF561,
ZNF562, ZNF564, ZNF565, ZNF566, ZNF567, ZNF569, ZNF570, ZNF571, ZNF572, ZNF573, ZNF574, ZNF575, ZNF576, ZNF579, ZNF580, ZNF581, ZNF582, ZNF583, ZNF584, ZNF585A, ZNF585B, ZNF586, ZNF589, ZNF592, ZNF593,
ZNF598, ZNF599, ZNF611, ZNF613, ZNF614, ZNF615, ZNF616, ZNF619, ZNF620, ZNF621, ZNF622, ZNF623, ZNF627, ZNF628, ZNF629, ZNF638, ZNF639, ZNF641, ZNF644, ZNF646, ZNF649, ZNF652, ZNF653, ZNF655, ZNF664, ZNF664-FAM101A,
ZNF668, ZNF669, ZNF670, ZNF670-ZNF695, ZNF671, ZNF674, ZNF678, ZNF681, ZNF684, ZNF687, ZNF688, ZNF689, ZNF69, ZNF691, ZNF692, ZNF695, ZNF696, ZNF697, ZNF70, ZNF700, ZNF701, ZNF703, ZNF704, ZNF706, ZNF707,
ZNF709, ZNF710, ZNF714, ZNF721, ZNF726, ZNF729, ZNF74, ZNF740, ZNF746, ZNF747, ZNF749, ZNF75A, ZNF76, ZNF761, ZNF764, ZNF765, ZNF767P, ZNF768, ZNF77, ZNF770, ZNF771, ZNF774, ZNF775, ZNF776, ZNF777,
ZNF778, ZNF780A, ZNF780B, ZNF782, ZNF783, ZNF784, ZNF785, ZNF786, ZNF787, ZNF789, ZNF79, ZNF791, ZNF792, ZNF8, ZNF800, ZNF805, ZNF808, ZNF81, ZNF821, ZNF823, ZNF827, ZNF83, ZNF830, ZNF837, ZNF839,
ZNF843, ZNF846, ZNF862, ZNF883, ZNF92, ZNF93, ZNFX1, ZNG1A, ZNHIT2, ZNHIT3, ZNHIT6, ZNRD2, ZNRF1, ZNRF2, ZP1, ZP3, ZPBP, ZPBP2, ZPR1, ZRANB2, ZRANB2-AS1, ZRANB3, ZRSR2, ZSCAN12, ZSCAN12P1,
ZSCAN2, ZSCAN20, ZSCAN21, ZSCAN22, ZSCAN25, ZSCAN26, ZSCAN29, ZSCAN30, ZSCAN31, ZSCAN32, ZSCAN9, ZSWIM3, ZSWIM4, ZSWIM6, ZSWIM7, ZSWIM8, ZUP1, ZW10, ZWILCH, ZWINT, ZXDC, ZYG11A, ZYG11B, ZYX, ZZEF1,
ZZZ3
